Organism: Homo sapiens
Source: miEAA, miRWalk Diseases mature

microRNAs (4):
- hsa-miR-141-3p
- hsa-miR-204-5p
- hsa-miR-224-5p
- hsa-miR-584-5p

microRNA set: Carcinoma Renal Cell
